Phenotype: telomere length: increased
Species: Nakaseomyces glabratus CBS 138
Database: Candida Genome Database phenotype annotations
Description: The average length of telomeres.

Genes whose perturbation gives this phenotype (2):
- PRI1 (DNA primase subunit PRI1): overexpression, haploid, classical genetics PMID:40245101
- RIF1 (DNA-binding protein RIF1): null, haploid, classical genetics PMID:15686568
